Organism: Danio rerio
Source: Gene Ontology annotations
Aspect: molecular function
Evidence codes: IBA biological aspect of ancestor; IEA electronic annotation

Genes annotated directly (1):
- cntf: enables, IEA; IBA

GO term: ciliary neurotrophic factor receptor binding
Binding to a ciliary neurotrophic factor receptor.
Identifier: GO:0005127
Parent terms: is a cytokine receptor binding
